ZEB2 (Homo sapiens): relations recorded in MSigDB transcription factor motif sets

ZEB2 has its expression controlled by AHR; CEBPA; CEBPB; CEBPD; DBP; E2F1; E4F1; EBF2; ETS2; FOXA1; FOXA2; FOXC1; FOXD3; FOXN1; FOXO1; FOXO3; FOXO4; GATA1; GATA4; HNF1A; IL10; IRF1; IRF8; LEF1; LHX3.
ZEB2 has its expression controlled by NF1; NKX2-1; NR3C1; NRF1; OR5I1; PAX2; PAX3; PAX4; PAX5; PCBP1; PITX2; POU2F1; POU3F1 [PMID 20074535]; POU3F2; PRRX2; REPIN1; RUNX1; SMAD1; SMAD3; SP1; SRF; SRY; STAT1; STAT2; STAT4.
ZEB2 has its expression controlled by STAT5A; STAT5B; STAT6; TCF3; TCF4; TEF; TFCP2; TGIF1; TP53; VSX1; YY1; ZBTB18; ZEB1; ZHX2; ZNF384.